# ML134

Organism: Homo sapiens
Source: Probes & Drugs

Targets (7):
- MAPT (microtubule associated protein tau): biochemical pActivity 5.35
- CYP1A2 (cytochrome P450 family 1 subfamily A member 2): biochemical pActivity 5.7
- ALDH1A1 (aldehyde dehydrogenase 1 family member A1): biochemical pActivity 4.42
- CYP2C19 (cytochrome P450 family 2 subfamily C member 19): biochemical pActivity 4.65
- SKA: biochemical pActivity 5.39
- HPGD (15-hydroxyprostaglandin dehydrogenase): biochemical pActivity 4.4
- KDM4E (lysine demethylase 4E): biochemical pActivity 4.6
